Organism: Homo sapiens
Source: miEAA, miRTarBase mature

microRNAs (2):
hsa-miR-335-5p, hsa-miR-503-5p

microRNA set: FGF8
